Derlin-1-VIMP complex
Canis lupus familiaris, Gene Ontology annotations

A protein complex containing, in mammals, Derlin-1 and VCP-interacting membrane protein (VIMP). The complex links the p97/VCP-containing ATPase complex with Derlin-1 during translocation of protein substrates from the endoplasmic reticulum to the cytosol for degradation by the cytosolic proteasome.

Identifier: GO:0036502
Synonyms: Derlin-1/VIMP complex
Parent terms: is a membrane protein complex; is a endoplasmic reticulum protein-containing complex; part of endoplasmic reticulum membrane
Aspect: cellular component
Evidence codes: IBA biological aspect of ancestor; IEA electronic annotation

Genes annotated directly (1):
- SELENOS (selenoprotein S): part of, IBA; IEA
